SHC1
Homo sapiens, Harmonizome dataset Pathway Commons Protein-Protein Interactions

SHC (Src homology 2 domain containing) transforming protein 1. This gene encodes three main isoforms that differ in activities and subcellular location. While all three are adapter proteins in signal transduction pathways, the longest (p66Shc) may be involved in regulating life span and the effects of reactive oxygen species. The other two isoforms, p52Shc and p46Shc, link activated receptor tyrosine kinases to the Ras pathway by recruitment of the GRB2/SOS complex. p66Shc is not involved in Ras activation. Unlike the other two isoforms, p46Shc is targeted to the mitochondrial matrix. Several transcript variants encoding different isoforms have been found for this gene. [provided by RefSeq, Feb 2011] (NCBI Entrez Gene Database, 6464)

Link: http://www.ncbi.nlm.nih.gov/gene/6464
Set type: interacting protein
Association: protein-protein associations from low-throughput or high-throughput protein-protein interaction data
Measurement: association by data aggregation

Genes (1370):
CAMKK2, CRKL, U2AF1, RPL21, DMAP1, TRRAP, THAP1, KLRC2, ACTN1, ABI1, CAMK2G, TGFB3, CCT3, UACA, MAPKAPK2, SCAF8, BTAF1, TEC, BUB1, NEFH, TRIM28, CREB1, PEX19, SPRY2, SRSF4,
UBA5, C11orf58, PIK3R5, PRKCH, TMEM94, EXOC5, CCNB1, PIK3R3, DYRK1A, GSK3A, JAK1, IL13RA1, SVIL, COPS5, BUB1B, CYCS, PLK4, FGF4, RHOC, FCGR2B, EPO, SF3A2, HELLS, SPTBN1, PAK2,
SMARCD1, SLC25A5, FGF18, COPB1, HNRNPK, SCRIB, MYO3B, WASF1, CNOT3, IKZF3, PAWR, RPLP2, ZC3HC1, PPP1CA, NF1, KITLG, LAT2, NRG3, NACC1, MYBBP1A, PRKCA, BAIAP2, DUT, GSTM3, PRSS3,
ELF2, RAD18, RBM4, HNRNPF, KIT, CD8A, MASP1, CBL, FANCI, SNRNP70, SMARCA5, NRF1, MAP2K2, ENAH, CTNNA1, CSNK1D, YWHAB, KRT9, RPS28, CKAP4, CHD1L, CLTC, CLPX, MAPK6, ILF2,
RPS19, PLEKHA2, SP1, RPL18A, PRKAB2, IL10, SMARCE1, MSH6, DIAPH1, HSPA6, DDX39A, U2AF2, WDR44, GRAP, FGF8, ACTB, ENGASE, SUPT16H, RAPGEF1, WIPF1, TRMT1L, CDC20, CCT2, MRPS18B, SYNJ1,
UBASH3A, HDAC1, RPS18, USP10, RPS8, MAPK1, COXFA4, UGCG, RAI14, TGFBR1, POLD1, MED12, GTF3C2, NCKIPSD, SNRNP200, PIP5K1B, PDE4A, MRPS28, CD28, CSF2RB, SCIN, TWF1, DOK1, RHOA, DTYMK,
PIP5K1C, LCP2, DDX19A, CDCP1, MAP2K1, RRAS, MYL12B, UBE2N, JAK2, PRKD1, PRKCI, CD81, RFC3, EPHB2, VGF, TUBGCP2, SNX12, ITPR2, HSPA8, LIMS1, INTS8, NEXN, DCK, FAU, CPSF6,
EIF3I, PTCD3, GSK3B, RHOB, GNG4, DSP, ARHGEF5, RERG, EIF2B3, DST, CCT8, RAE1, MYO1D, GNB2, CSTA, INTS6, SIRAL1, KRT6A, DRG1, WRNIP1, ALPK3, SRP54, RPS20, FRYL, GFAP,
MRPS22, EXOC2, MRPL44, SMC2, PSMD2, EIF4G2, CSF1R, ABRAXAS2, NTRK2, RPL30, FLT1, MAP4K5, FGFR4, EIF2D, ABCF3, RPS6KA3, GNG13, ANAPC1, SLK, CD2AP, IGHE, PPFIA1, PDCD6, CD22, FHL2,
IL1A, IL2RG, HGS, USP24, EIF2AK1, RPL4, FRS2, MYO18A, SART1, MME, DDX41, TMPO, TUBA8, PFKM, TTBK2, REPS1, CNOT1, HSPA5, PPM1D, HLA-DRB1, IL13RA2, AAK1, IPO5, POLR1C, BCL3,
LCK, CDC23, HNRNPA2B1, KIF4A, PCBP1, RPS26, PIK3CB, AP1B1, PSMC1, UBN1, GAREM1, RPS3, TUBB, FGF9, IL6ST, PLK1, DLG4, KRT10, PDGFRA, FGF23, VPS33B, ABLIM3, GNB3, H4C6, WDR33,
PCMT1, VPS36, S100A9, GNAS, FCGR1A, NLK, FGR, ACTN4, TAB1, SH2D2A, CD80, DBN1, PDLIM7, HCK, IL4R, ITPK1, CD3D, CNTRL, KLB, PXN, NAT10, MAP2K4, CBR1, HLA-E, EIF3G,
KIF11, ANAPC2, PIK3AP1, FGF16, SHC2, NCAPH, SLC25A3, CSF3R, VARS1, WDR18, CCNH, KRT7, KPNB1, CD86, PTBP2, XPOT, TANK, NQO2, PTK2, HSPB1, IGF1R, SNRPD1, IGHG1, IGLC3, RPS5,
LUZP1, GSTM1, SNRPD2, ILK, HSPA2, TAF5L, ESR1, YWHAZ, DDX17, IL15, IL2RB, DDX6, GNG2, MAPK9, PRPF3, BRD7, PPP5C, HIF1A, ITGB3, RAB3GAP2, UBASH3B, U2SURP, SEC24C, ECT2, NSF,
OXSR1, EHD4, SMARCC2, LRRC40, GAB2, CCT6A, EIF4A2, SGK1, RPL27A, CORO1C, MYH14, DUSP23, CSK, PKN2, MED12L, ACTR3, ARID1A, TNFRSF14, PIK3C2B, ABL1, SMU1, SPTAN1, SNW1, CDC5L, CDC27,
HADHB, SF3A1, ANKRD28, BRD3, C2CD5, CD3E, PTPN18, NCKAP1, AGO2, PLEKHA1, ATAD3B, SETX, MYCBP, ITPR3, CSNK2A1, AKAP8, GNB1, PAK1, RPL31, SSR1, TRIM24, RNF130, TAOK2, DCTN2, SRRM2,
XPO5, PSMC5, TFG, RUVBL1, EPHB1, SMC1A, TXN, HSPA1L, RASA1, UBC, PRKD3, COPG2, MAGEE2, RCOR1, S100A6, PTPN12, PRCC, GRAMD1A, MAP4K3, S100A11, LIMK2, IL3RA, NUP93, NUDC, AHRR,
BCAR3, RUVBL2, PTK2B, IGLC1, CWC15, IGLC6, NSUN5, GAREM2, PCCB, COQ8A, MLLT1, ILF3, SMPD1, GEMIN4, TUBB6, EPS15L1, SYMPK, NUDT21, PPP1R12A, UBL4A, AURKB, USP9X, SIK2, TPX2, PABPC1,
SUSD1, ATP5F1C, SIK3, PPP3CA, AP2A1, TUBGCP4, HNRNPC, HAX1, TIAL1, SMARCC1, CDK12, GPS1, LRWD1, CAMK2B, SIN3A, ARHGEF1, EWSR1, ABCF1, RPS6KA4, ARPC4, KNL1, KLRD1, RPL27, DOCK5, PRKCE,
ADAM28, LUC7L2, HLA-DRA, TPM1, IQGAP1, FLII, SGMS1, PSMC3, KRT1, AURKA, BUB3, PCBP2, SLAIN2, RPL22, STAMBP, WASL, GULP1, SFPQ, KHDRBS1, FGFR2, PRP4K, BABAM2, BLNK, EIF3B, RRAS2,
SFI1, SF3B3, YLPM1, SHROOM3, ANAPC5, S100A7, TSG101, SF3B2, GPS2, ARFIP1, YWHAG, ANXA7, RPL3, RPS23, NEK11, EPHB4, PELO, CALCOCO2, AKT2, RPS9, DYNC1LI2, H2BC7, NUCLEOLIN, PLCG2, IL15RA,
RANGAP1, FGF22, AKT1, RBBP6, STK16, RBM39, MACF1, GIT1, RPL23A, H2AC19, HNRNPAB, MAP2K7, PHGDH, IL2, RFC2, NDC80, PPP1R9B, NRG2, PRKCG, KIRREL1, NUP107, LTK, CLK1, YES1, MPP2,
ZMYM2, TTYH2, CYTH1, PRMT5, FGF20, ACVR1B, AHNAK, DLD, CDK13, SKAP2, CAPZB, ANXA11, SPRY3, FCGR3A, CDC73, MAP3K2, GH1, RPS16, DARS1, CHERP, ACTR2, S100A8, HNRNPH1, CDC16, TUBG1,
B2M, IL12RB2, EHMT1, INPP5D, GNG7, TUBA1B, ERBB2, FGF7, SMARCAD1, GRB7, DDX5, CBLB, IL7, ANLN, IL11RA, GATAD2A, IMPDH2, NGFR, MARK2, KANSL1, BRD4, GAB1, STAT5A, MRE11, LRRFIP2,
MTA3, PTPN6, DDX39B, DYNC1H1, SH2B2, CANX, BCAR1, EIF3J, PTPN11, SF3B1, IL10RB, NCAPD2, RIF1, MTOR, GTF2I, DNM1, KRT13, SH3KBP1, MAP3K11, DAG1, ANO5, HLA-A, FGF3, RFX1, TUBGCP3,
CASS4, PSMD11, ATAD3A, ZNF638, ITGB4, GAPVD1, EIF5B, NONO, HSPA1B, PDPK1, HSPA12A, CD79A, ASAP3, ANP32A, SYNPO, POTEKP, TUBB2B, SYK, SRP14, UBE2M, POLR3E, LMO7, NTRK3, TNIK, PLSCR1,
FEN1, GRB2, EPPK1, TUBB4B, IL17A, FGF2, HSPG2, PSMD13, EIF4A1, PNN, SOS1, IFNAR1, SNRNP40, PTPRJ, RPL13, EIF2AK4, MYO1A, DDX42, SNX2, MRPS25, DAPP1, H2BC9, PIK3R1, NRG1, FGF10,
LRRK1, NTF4, ERBB3, IGHG2, CYTH2, RPL18, HNRNPM, NRG4, CARD10, CDK7, KRT2, MAP3K3, CFL1, OSGEP, CSNK1A1, UGDH, BLK, SUGT1, VEGFC, AP1M2, PIP5K1A, TPM2, CBLC, TBKBP1, KRT77,
NUP155, HSP90AA1, VAV1, SSB, TNK2, SPTA1, MYH9, HBS1L, ARHGAP12, PKN3, PKM, RBM17, MMP14, PPP6R3, RNF32-DT, ACOX3, PDGFA, FUS, AP2A2, SREK1, EREG, PPP2R5A, UBE2S, PTPN2, DLST,
TBL1XR1, INS, ERAL1, VEGFA, CNOT12, ARF6, FLNB, RPL12, SHCBP1, MAPK3, GFPT1, RPS25, CUL1, ITGA6, FGF17, IRS2, DOCK4, GGCT, CPSF7, HTRA1, IGF1, PSMD3, STAG2, MYL6, MAP7,
PIK3CD, GNG11, SRSF10, ITK, APP, IGKC, MRPS23, IL12RB1, PSMC2, EPHA2, LMNA, PTBP1, SRP9, TARDBP, FABP5, CCT5, DNM2, UPF1, MVP, ETV6, IL9, ASAP1, SPRY1, RPS6KB2, SPECC1L,
KRT33A, TYROBP, LYN, DSC1, ODR4, NTF3, TRIM29, TRUB1, CORO1B, SLC25A13, GNB5, FGF6, HNRNPA1, KLRK1, SLC25A4, MARK3, IRS1, ALDOA, USP15, MRPS27, PDGFRB, USO1, GRB10, PRKCD, WASF3,
IL18, ANXA2, HRNR, VPS33A, ATP5F1B, SLC3A2, IGHD, DDX19B, IPO9, ERBB4, ATP2A2, IL20RA, RAC1, PDGFB, ADK, SOS2, KPNA2, KRT4, FANCD2, TCP1, KRT14, CCM2L, ABL2, ZAP70, EHD1,
IGHM, SEMG1, PAK4, DHX9, EEF1A1, KRAS, PPP1CC, TXK, CSNK2A2, ACLY, MDN1, GMFB, SACK1A, DDB1, XRN2, SH3PXD2A, CNOT10, ACTR1A, ARPC1A, CLINT1, AFF4, SERPINH1, DEPDC7, CYTH3, SEPTIN9,
CSNK2B, PIK3CG, SSUH2, NECAP1, EPB41L3, RPL26, DNM1L, MAPK11, BDNF, DNAJA3, HLA-B, MRPS26, HUWE1, ADCK1, IL11, ELAVL1, CDC37, LRRFIP1, AGO1, CAMK2D, USP9Y, IGKV1-5, CAD, PDHA1, PUM1,
H1-4, UCHL5, TANC2, RPS4X, IL10RA, AP2B1, PSMC6, RPS3A, TRAP1, NIPBL, MST1R, PLCG1, WDR1, HAUS7, HSP90B1, SPRY4, PLEC, YWHAQ, PDGFD, HIRA, CPSF3, FGF1, IARS1, ASAP2, TAF15,
KDR, STAT3, MS4A2, RAB11B, DOCK8, TNFAIP2, KRT3, FSCN1, LENG9, RTCB, NIBAN2, POLR3D, TEK, PRPF6, IL6R, RACGAP1, FGF19, ADAP1, NISCH, TFAP2A, NBN, RFC5, MPRIP, GEMIN6, STON2,
ERRFI1, AFG2A, TREM2, PAG1, TLN2, GEMIN7, ORC2, TUBA1C, VAV2, PLS3, SEC23A, ARCN1, HDAC2, DNAJA1, TGFBR2, WASF2, SRP68, TYK2, RPL35A, EXOC4, FYN, KRT5, PICALM, GCN1, NELL1,
CD4, RBMX, RAD50, FGFR3, KRT36, EPS15, IL13, CHEK1, MNAT1, INTS1, MCCC2, EDC4, IGKV4-1, TGFB1, PKN1, GNB4, ETF1, PRKDC, PLRG1, GMPS, LIMA1, RPS6KA1, HNRNPH2, RET, SNX18,
PIK3R2, FGFR1OP2, VIM, SH3PXD2B, RPL23, GTF3C5, CDH5, CTNND1, AIFM1, KRT17, DNAJA2, MRPS34, ARHGAP20, DNM3, WDR77, SMCHD1, GAK, RBBP5, SUV39H2, INSR, IGF2BP1, SNRPA1, VAV3, PIP4K2C, BID,
PKMYT1, KL, RPS15A, EXOC7, TNK1, MYH10, AP2M1, BRK1, YWHAE, PSMC4, TESK2, IGHG3, IL2RA, HUNK, HLTF, KRT16, ITPR1, RADIL, THRAP3, BCLAF1, PHLDA1, ALK, CCT4, CD3G, KIF21A,
DCTPP1, IL5RA, BTC, TRIM21, RBM7, BCAS2, SFN, NGF, ACVR1, ADNP, IL6, ELP1, CD247, NRAS, CPSF2, USP39, RBBP7, CHD8, FLT4, CD59, PCNT, BRD8, ARAP1, GHR, CXCR2,
HMOX2, UBR4, SAFB2, COPB2, PSTPIP2, VPS51, CD8B, FER, COPA, ACTG2, CYFIP2, TUFM, TTN, EFTUD2, MYH11, MELK, DDX3X, SPINDOC, SNAPC4, TUBA1A, IGF2, GAPDH, CDKN2AIP, ATXN10, SMN2,
ANXA6, CEP43, YWHAH, ANAPC7, RPL24, EPS8L2, APC, ERCC1, UPF2, MET, RPS6KA2, STK24, AP2S1, SRRM1, GRWD1, NCOR1, GTPBP1, AR, ATF2, ACSL3, CSNK1E, ARPC2, DAPK3, S100A10, ABI2,
HIPK1, KIF2C, G3BP1, XRCC6, CDK5, EGF, EIF2B4, STAB1, BTK, TRIP13, UMPS, PIK3R6, SCYL2, DDR2, SNRPD3, ZBTB7C, BMP2K, IRS4, PDGFC, PTBP3, ACTC1, MAP4K2, PRPF8, FCER1G, SNRPA,
PTPRA, RPS14, IL21, HIP1R, HACL2, CDK2, DOK2, BRAF, IGLC2, EEF1G, PARVB, EEF2, ULK3, LRRC59, RFC4, RPL7, SRP72, CXCR1, MPL, MARK4, BAZ1A, FASN, GNG10, CSNK1G3, PPP2R1A,
CSTF3, PSMD12, ARHGEF2, PPM1B, SPEN, MED4, GNG5, HIC2, GNGT2, FGF5, PRKAB1, DYNLL1, CSRP1, NCK2, CFL2, ABLIM1, RPS13, MTREX, GSN, GNG12, AZI2, GSDME, FGD6, COPG1, ARPC5,
CRK, PIK3CA, RFX5, SRSF7, INPPL1, DDR1, IL5, PPP1CB, CCT7, PRKCZ, ROCK2, NUF2, TUBA4A, CDK9, SLC25A6, TAOK1, FERMT1, ARAP3, CUX1, NTRK1, AKT3, DIDO1, DYNC1LI1, SEMG2, CALD1,
CEACAM1, MSH2, EPOR, SRC, RXRB, SHMT2, BMPR1A, RBBP4, KDM1A, ORC3, PLPP3, MAPK14, MRAS, FCER1A, MYO1B, TUBB3, SMARCB1, LSM14A, TMOD3, SUMO1, KRT8, PPIA, MYL12A, ACTBL2, CAPG,
SENP3, RANBP2, GNG3, SLA2, NEDD8, FGFR1, GSTP1, UNC45A, DDX47, LRRC1, NELFB, PON2, EIF4A3, IL23A, EGFR, RNF17, RPLP1, MYO6, FAF1, SEC16A, PARP1, RBM45, ARAF, CAV1, MRPS17,
SNRPE, SRSF1, TIMM50, FYB1, YEATS4, RIPK2, HDLBP, RCC2, PRPF19, SPECC1, CTTN, EPS8, MATR3, MARK1, HACD3, SF3A3, RALY, TUBAL3, CD19, SH3BGRL3, MYO1C, GRAP2, SSBP1, BZW1, LRP1,
IPO7, TMX1, ACACA, SPEG, MRPS14, MAP4K1, LIMK1, MED16, TNPO1, DNAJB11, NEK9, TAOK3, HNRNPU, ACTA1, UBB, IGHG4, HRAS, EFNB1, ERCC6L, LRPPRC, MAD1L1, SMC4, GNG8, WEE1, RPL36,
ARPC3, ACVR2B, GNGT1, AXL, SH2D5, WDR6, RPS11, BRD2, CSE1L, HBEGF, VEGFD, ATP5F1A, HSP90AB1, LAS1L, WIPF3, PARVA, IL4, HSPA9, SIRPA, WIPF2, FLNA, RPLP0, NPM1, MAP3K4, PFKP,
INTS3, PRDX1, KRT18, UBE4B, CD79B, AGER, TPR, TBK1, MAPK8, PSMD1, TRAT1, ARGLU1, ARHGEF4, ACTG1, PRKRA, RAVER1, FCGR2A, EXOSC10, SMC3, PRKCQ, PKP2, EIF2S3, MYO15B, BCR, FHOD1,
CAPZA1, ELMO2, STAT5B, TLN1, PRKCB, CDK1, PRKAA1, IL17F, RPL10, CKAP5, NFKB2, FASTKD4, HSPD1, PRKD2, GOLGB1, H3C2, MTA2, CLASP1, ACTL6A, SEH1L
